Organism: Candida albicans SC5314
Source: Candida Genome Database phenotype annotations

Genes whose perturbation gives this phenotype (7):
- CCC2 (Cu(2+)-transporting P-type ATPase): null, homozygous diploid, classical genetics, l PMID:40589096
- FTR1 (high-affinity iron permease): null, homozygous diploid, classical genetics, l PMID:40589096
- GPC1: null, homozygous diploid, classical genetics PMID:38072057
- PKH1: null, homozygous diploid, classical genetics, hypersensitive to a sphingolipid inhibitor PMID:37561787
- RTG1 (Rtg1p): null, homozygous diploid, classical genetics PMID:31968241
- RTG3 (Rtg3p): null, homozygous diploid, classical genetics PMID:31968241
- YPK1: null, homozygous diploid, classical genetics, hypersensitive to a sphingolipid inhibitor PMID:37561787

Phenotype: resistance to chemicals: decreased (myriocin)
Parent terms: is a resistance to chemicals: decreased
